# penis skin

Organism: Mus musculus
Source: Alliance of Genome Resources curated wild-type expression
Aspect: anatomical structure

Genes expressed here (4):
- Ackr4 (atypical chemokine receptor 4): (TS28, knock-in reporter)
- Adcy3 (adenylate cyclase 3): (TS28, knock-in reporter)
- Gabbr1 (gamma-aminobutyric acid type B receptor subunit 1): (TS28, knock-in reporter)
- Mmp17 (matrix metallopeptidase 17): (TS28, knock-in reporter)

Further genes annotated to more specific terms (1):
Krt14

Identifier: EMAPA:35675
Parent terms: part of penis
Child terms with annotated genes: male prepuce skin (1)
